GO term: ATP generation from poly-ADP-D-ribose
Species: Sus scrofa
Database: Gene Ontology annotations
Description: The process of generating ATP in the nucleus from poly-ADP-D-ribose. Nuclear ATP generation is required for extensive chromatin remodeling events that are energy-consuming.
Identifier: GO:1990966
Parent terms: is a macromolecule metabolic process; is a ATP metabolic process
Aspect: biological process
Evidence codes: IBA biological aspect of ancestor; IEA electronic annotation

Genes annotated directly (3):
- NMNAT1 (nicotinamide nucleotide adenylyltransferase 1): involved in, IEA
- PARG (poly(ADP-ribose) glycohydrolase): involved in, IBA; IEA
- PARP1 (poly(ADP-ribose) polymerase 1): involved in, IEA
